Set: il33
Species: Homo sapiens
Database: Harmonizome dataset GeneRIF Biological Term Annotations
Description: Interacting selectively and non-covalently with the interleukin-33 receptor. (Gene Ontology, GO_0002112)
Set type: biological term
Association: gene-biological term associations from literature-supported statements describing functions of genes
Measurement: association by literature curation

Genes (38):
BGN, CASP1, CCL2, CCR2, CD14, CD1D, CMA1, EGFR, GGT1, HMGB1, IFI16, IFNG, IL13, IL17A, IL18, IL1A, IL1B, IL1R1, IL25, IL31, IL32, IL33, IL33R, IL37, IL4,
IL5, IL6, IL9, MYB, NOTCH1, PLAU, PRTN3, RELA, SIGLEC8, ST2, TNF, TSLP, WDR36
